meclocycline
Homo sapiens, Harmonizome dataset CTD Gene-Chemical Interactions

Link: http://ctdbase.org/detail.go?type=chem&acc=C100122
Set type: chemical
Association: gene-chemical associations by manual literature curation
Measurement: association by literature curation

Genes (7):
- CCL5 (C-C motif chemokine ligand 5)
- CCL4 (C-C motif chemokine ligand 4)
- CCL2 (C-C motif chemokine ligand 2)
- CXCL8 (C-X-C motif chemokine ligand 8)
- VEGFA (vascular endothelial growth factor A)
- IL6R (interleukin 6 receptor)
- CCL3 (C-C motif chemokine ligand 3)
